Praomys taitae: curated Gene Ontology annotations
Source: UniProt-GOA
Evidence codes: ISS sequence or structural similarity

mitochondrial inner membrane (cellular component, GO:0005743)
- MT-CO2 (Cytochrome c oxidase subunit 2): located in, ISS

respiratory chain complex IV (cellular component, GO:0045277)
- MT-CO2: part of, ISS

cytochrome-c oxidase activity (molecular function, GO:0004129)
- MT-CO2: enables, ISS; contributes to, ISS
